GO term: xenobiotic transport across blood-nerve barrier
Species: Rattus norvegicus
Database: Gene Ontology annotations
Description: The directed movement of a xenobiotic through the blood-nerve barrier.
Identifier: GO:0061772
Synonyms: drug transport across perineurial barrier
Parent terms: is a xenobiotic transport
Aspect: biological process
Evidence codes: IMP mutant phenotype

Genes annotated directly (1):
- Cldn1 (claudin 1): involved in, IMP PMID:22733753
